Disease: Norrie disease
Species: Homo sapiens
Database: Orphanet rare diseases and associated genes
Description: A rare developmental defect during embryogenesis characterized by abnormal retinal development with congenital blindness. Common associated manifestations include sensorineural hearing loss and developmental delay, intellectual disability and/or behavioral disorders.
Identifier: ORPHA:649
Parent terms: is a Rare syndromic genetic deafness; is a Rare syndromic intellectual disability without multiple congenital anomalies/dysmorphic syndrome; is a Syndromic genetic cataract; is a Rare genetic disorder with progressive retinal vasculopathy as a major feature; is a Rare disorder with progressive retinal vasculopathy as a major feature; is a Syndromic cataract

Associated genes (1):
- NDP (norrin cystine knot growth factor NDP): disease-causing germline mutation(s) (loss of function), PMID:9228243 PMID:20301506
